# cutaneous leishmaniasis

Organism: Rattus norvegicus
Source: Alliance of Genome Resources disease annotations
Evidence codes: IEA electronic annotation

A leishmaniasis that involves skin infection caused by Leishmania species, resulting in one or more cutaneous lesions.

Associated genes (15):
- Cat (catalase): marker via orthology, IEA based on CAT (Hsa)
- Ccr5 (C-C motif chemokine receptor 5): implicated via orthology, IEA based on CCR5 (Hsa)
- Cd163 (CD163 molecule): marker via orthology, IEA based on CD163 (Hsa)
- Col1a1 (collagen type I alpha 1 chain): implicated via orthology, IEA based on COL1A1 (Hsa)
- Foxp3 (forkhead box P3): marker via orthology, IEA based on FOXP3 (Hsa)
- Il10 (interleukin 10): marker via orthology, IEA based on IL10 (Hsa)
- Il17a (interleukin 17A): marker via orthology, IEA based on IL17A (Hsa)
- Lta (lymphotoxin alpha): implicated via orthology, IEA based on LTA (Hsa)
- Mmp2 (matrix metallopeptidase 2): marker via orthology, IEA based on MMP2 (Hsa)
- Slc11a1 (solute carrier family 11 member 1): implicated via orthology, IEA based on SLC11A1 (Hsa)
- Sod1 (superoxide dismutase 1): marker via orthology, IEA based on SOD1 (Hsa)
- Tlr2 (toll-like receptor 2): marker via orthology, IEA based on TLR2 (Hsa)
- Tlr4 (toll-like receptor 4): marker via orthology, IEA based on TLR4 (Hsa)
- Tlr9 (toll-like receptor 9): marker via orthology, IEA based on TLR9 (Hsa)
- Tnf (tumor necrosis factor): implicated via orthology, IEA based on TNF (Hsa)

Identifier: DOID:9111
Synonyms: American Leishmaniasis; Asian desert cutaneous leishmaniasis; Cutaneous Leishmaniases; leproid leishmaniasis; New World Leishmaniasis; Old World Leishmaniasis
Parent terms: is a leishmaniasis
Child terms with annotated genes: mucocutaneous leishmaniasis (2)
